Set: microtubule binding (GO:0008017)
Species: Saccharomyces cerevisiae
Database: YeastEnrichr library GO Molecular Function 2018
Set type: genes annotated to a Gene Ontology molecular function

Genes (37):
- ALF1 (Alf1p)
- ASE1 (Ase1p)
- ASK1 (Ask1p)
- BIK1 (Bik1p)
- BIM1 (microtubule-binding protein BIM1)
- CDC31 (centrin)
- CIN8 (kinesin motor protein CIN8)
- CRN1 (coronin)
- DAD1 (Dad1p)
- DAD2 (Dad2p)
- DAD3 (Dad3p)
- DAD4 (Dad4p)
- DAM1 (Dam1p)
- DNM1 (dynamin-related GTPase DNM1)
- DUO1 (Duo1p)
- ELP2 (Elongator subunit ELP2)
- FIN1 (Fin1p)
- HSK3 (Hsk3p)
- IRC15 (Irc15p)
- KAR3 (Kar3p)
- KIP1 (Kip1p)
- KIP2 (Kip2p)
- KIP3 (tubulin-dependent ATPase KIP3)
- MGM1 (dynamin-related GTPase MGM1)
- NDL1 (Ndl1p)
- NIP100 (Nip100p)
- PAC1 (Pac1p)
- SHE1 (She1p)
- SMY1 (Smy1p)
- SPC105 (kinetochore-microtubule binding complex subunit SPC105)
- SPC19 (Spc19p)
- SPC34 (Spc34p)
- SPC97 (gamma-tubulin-complex subunit SPC97)
- SPC98 (Spc98p)
- STU2 (Stu2p)
- VIK1 (Vik1p)
- VPS1 (dynamin-like GTPase VPS1)
